sensorineural hearing loss
Mus musculus (genes given as human orthologs), Harmonizome dataset MPO Gene-Phenotype Associations

OMIM mapping confirmed by DO. [LS]. (Human Disease Ontology, DOID_10003)

Link: http://www.informatics.jax.org/searches/Phat.cgi?id=MP:0004740
Set type: phenotype
Association: gene-phenotype associations from phenotyping studies of knockout mice
Measurement: association by various assays depending on phenotype

Genes (30):
- GABRB2 (gamma-aminobutyric acid type A receptor subunit beta2)
- SLC17A8 (solute carrier family 17 member 8)
- LARGE1 (LARGE xylosyl- and glucuronyltransferase 1)
- COL11A2 (collagen type XI alpha 2 chain)
- ATP2B2 (ATPase plasma membrane Ca2+ transporting 2)
- PSAP (prosaposin)
- GJB6 (gap junction protein beta 6)
- CACNA1D (calcium voltage-gated channel subunit alpha1 D)
- SYNJ2 (synaptojanin 2)
- IDUA (alpha-L-iduronidase)
- POU3F4 (POU class 3 homeobox 4)
- IGF1 (insulin like growth factor 1)
- THRB (thyroid hormone receptor beta)
- EMX2 (empty spiracles homeobox 2)
- SLC12A6 (solute carrier family 12 member 6)
- COL4A3 (collagen type IV alpha 3 chain)
- FGFR3 (fibroblast growth factor receptor 3)
- GATA3 (GATA binding protein 3)
- SLC19A2 (solute carrier family 19 member 2)
- GABRB3 (gamma-aminobutyric acid type A receptor subunit beta3)
- KCNMA1 (potassium calcium-activated channel subfamily M alpha 1)
- NDP (norrin cystine knot growth factor NDP)
- KCNQ4 (potassium voltage-gated channel subfamily Q member 4)
- SCARB2 (scavenger receptor class B member 2)
- SLC26A4 (solute carrier family 26 member 4)
- GABRA5 (gamma-aminobutyric acid type A receptor subunit alpha5)
- NGFR (nerve growth factor receptor)
- MPV17 (mitochondrial inner membrane protein MPV17)
- COL4A4 (collagen type IV alpha 4 chain)
- CDKN2D (cyclin dependent kinase inhibitor 2D)
